# vitamin transmembrane transporter activity

Organism: Saccharomyces cerevisiae S288C
Source: Gene Ontology annotations
Aspect: molecular function
Evidence codes: IDA direct assay

Enables the transfer of a vitamin from one side of a membrane to the other.

Genes annotated directly (1):
- TPN1 (Tpn1p): enables, IDA PMID:12649274

Further genes annotated to more specific terms (5):
FEN2, MCH5, THI7, TPC1, VHT1

Identifier: GO:0090482
Parent terms: is a transmembrane transporter activity
Child terms with annotated genes: biotin transmembrane transporter activity (1); pantothenate transmembrane transporter activity (1); thiamine transmembrane transporter activity (2); riboflavin transmembrane transporter activity (1)
